GO term: positive regulation of branching involved in ureteric bud morphogenesis
Species: Canis lupus familiaris
Database: Gene Ontology annotations
Description: Any process that increases the rate, frequency or extent of branching involved in ureteric bud morphogenesis, the process in which the branching structure of the ureteric bud is generated and organized. The ureteric bud is an epithelial tube that grows out from the metanephric duct. The bud elongates and branches to give rise to the ureter and kidney collecting tubules.
Identifier: GO:0090190
Parent terms: is a positive regulation of multicellular organismal process; is a regulation of branching involved in ureteric bud morphogenesis; is a positive regulation of morphogenesis of an epithelium
Regulates: positively regulates branching involved in ureteric bud morphogenesis
Aspect: biological process
Evidence codes: IEA electronic annotation; ISS sequence or structural similarity

Genes annotated directly (1):
- SOX9 (SRY-box transcription factor 9): involved in, ISS

Genes annotated directly: involved in, IEA (10):
AGT, GDNF, GREM1, HOXB7, LGR4, LHX1, NOG, SIX4, SMO, SOX8
